Organism: Saccharomyces cerevisiae S288C
Source: Gene Ontology annotations
Aspect: molecular function
Evidence codes: EXP inferred from experiment; IBA biological aspect of ancestor; IDA direct assay; IEA electronic annotation; IMP mutant phenotype; RCA reviewed computational analysis

Genes annotated directly (1):
- DGA1: enables, IMP PMID:11751830; IDA PMID:20225889; EXP PMID:20554061; IEA; 2 more

GO term: diacylglycerol O-acyltransferase activity
Catalysis of the reaction: acyl-CoA + 1,2-diacylglycerol = CoA + triacylglycerol.
Identifier: GO:0004144
Parent terms: is a acylglycerol O-acyltransferase activity
